Organism: Homo sapiens
Source: Enrichr library Rummagene signatures
Set type: gene sets mined from supplementary tables of open-access papers
Resource: https://rummagene.com/

Labelled down (256):
ZNF384, URM1, CHDH, BRINP3, CYP11B1, CLIC5, MCM7, SEMA4B, LDB1, RLN2, KIR2DS5, KRTAP5-10, AICDA, SACK1B, DAPK2, KIR3DL2, KIR3DL1, OBI1, MIX23, CYP11B2, PLA2G12B, H2BC11, FOXRED1, PARP2, KLHDC3,
CCDC89, CHM, HGFAC, EGR1, CNKSR2, EPHA4, KIR2DL1, CATSPER2, KCNJ5, GLP1R, SMARCD3, NOD1, LPCAT4, FHL2, B3GALT2, SHC1, STRADA, KIR2DS3, MAEL, ACSL6, CLEC2D, CHMP6, IVD, ARMC2, HAMP,
SCN1B, RPRML, TMEM200C, CFC1, KIR2DL2, KRTAP5-7, HLA-DQA2, HERPUD2, CCL18, SLC29A1, KIR3DL3, SFRP5, SUN1, KLKB1, KLRC1, LYVE1, TMEFF2, GPX3, ANGPT1, YWHAE, TAX1BP3, AMT, ATP23, TULP3, HLA-DRB4,
EEF1A2, KIR2DS1, KIR2DP1, MAPK12, L3MBTL2, SP9, CPB2, NPAS1, CPLANE2, KIR3DS1, VIL1, S100A9, ART3, CAMK1G, FLYWCH1, NCKIPSD, PHKG1, TSPYL2, ADRM1, CABLES2, HCN1, SLC30A8, KIR3DP1, TRPC4, THRA,
MECP2, KRTAP5-2, KIR2DL5B, CTNNB1, TRAF7, PNMA8A, TNIK, SAA4, ATP5F1D, SYNE2, LIMS1, HLA-DRB5, SH3GL3, ANKRD1, FITM1, AMY2A, AMY1B, KIR2DL4, ESRRG, ULK4, TNNT3, ADRB2, SLC5A12, CCL3L3, ORAI3,
PPP5C, WASHC2A, GPR85, ASAP2, KIR2DL3, WBP2, ATP6V1G2, FN3K, ZNF483, TMSB15A, CCDC141, PCIF1, H2AC25, NPRL3, CFC1B, ACSM2A, TNK2, SOX30, PLEKHN1, NKG7, LYZ, TNNI1, PRG2, HSD17B3, TRIM7,
CPT1A, BMP7, ALKBH4, LRRN3, WDR59, HSPB3, HLA-DRB1, PCDH15, NASP, CDCA7L, INTS3, TRPM4, TH, TMEM176B, KIR2DL5A, RNF150, CCL3, SLC16A10, CACNB2, DRC10, PPDPF, PTP4A3, PTPN20, SMYD5, EMD,
KIR2DS4, CD34, GPR22, TSSK3, TMEM176A, MYOZ1, TBX5, TCF7L2, SPESP1, RSPO3, CPEB1, HLA-DRB3, SPHKAP, ZNF827, OBSL1, SLC16A14, GAB3, TAF6L, KIF26B, CADPS, OBSCN, HLA-DQA1, FGF13, ACSM2B, ZNF281,
KIR2DS2, EHMT1, PDS5B, DMKN, PGM1, CDH10, SYNPR, DLG2, TAF6, F3, AMY1C, S100A8, GDAP1L1, SLC25A11, RUNDC3B, BMP5, RLN1, MINK1, CA4, RAPGEF6, KRT23, AMY2B, GINS3, KLRC4, MRPL43,
WASHC2C, KLRD1, TVP23A, AMY1A, CALR, BEND5, GPRC5B, VIPR2, INHA, RAB11B, KCNA4, VIP, NRTN, EYA1, SOSTDC1, TERF2, CCL3L1, NAALAD2, ARHGAP10, MYOCD, REN, LZTS2, HEPH, UPF3B, PTDSS1,
FAM151A, ACHE, SERPIND1, PRSS35, ASPSCR1, NKX2-5

Set: PMC9997923-pone.0281061.s003.xlsx-mRNA down-GeneSymbol
Study: PMC9997923
